# Megakaryocyte, Mandibular alveolar bone

Organism: Mus musculus
Source: CellMarker 2.0
Tissue: Mandibular alveolar bone
Condition: normal

Marker genes (1):
- Ms4a2 (membrane-spanning 4-domains, subfamily A, member 2): experiment (PMID 33723232)

Cell Ontology: CL:0000556
Papers: Mapping the immune microenvironment for mandibular alveolar bone homeostasis at single-cell resolution. Bone research 2021 (PMID 33723232)
